Organism: Mus musculus
Source: Alliance of Genome Resources disease annotations
Evidence codes: IEA electronic annotation; TAS traceable author statement

Associated genes (1):
- Ror2 (receptor tyrosine kinase-like orphan receptor 2): implicated via orthology, IEA based on ROR2 (Hsa)

Shown not to apply (1):
- Ror2 : not implicated, TAS (Ror2<tm1Anec>) PMID:18353862

Disease: brachydactyly type B1
A brachydactyly characterized by short middle phalanges, rudimentary or absent terminal phalanges and nail aplasia that has material basis in heterozygous mutation in the ROR2 gene on chromosome 9q22.
Identifier: DOID:0110969
Synonyms: BDB; BDB1; brachydactyly, type B
Parent terms: is a brachydactyly; is a genetic disease
